Gene list: RFA1
Species: Saccharomyces cerevisiae
Database: YeastEnrichr library PPI Hubs BioGRID 2018
Set type: interaction partners of the named gene

Genes (148):
- ABF2 (DNA-binding protein ABF2)
- ACO1 (aconitate hydratase ACO1)
- ADH1 (alcohol dehydrogenase ADH1)
- ADH4 (alcohol dehydrogenase ADH4)
- AIM7 (Aim7p)
- AIT1 (Ait1p)
- ALR1 (Mg(2+) transporter ALR1)
- APC4 (anaphase promoting complex subunit 4)
- ARP2 (actin-related protein 2)
- ASC1 (40S ribosomal protein RACK1 ASC1)
- ASF1 (nucleosome assembly factor ASF1)
- AXL2 (Axl2p)
- BFR1 (Bfr1p)
- BIR1 (survivin)
- BRE5 (Bre5p)
- BUR2 (Bur2p)
- CDC13 (telomere-binding protein CDC13)
- CDC20 (ubiquitin-protein transferase activating protein CDC20)
- CDC4 (SCF ubiquitin ligase complex subunit CDC4)
- CDC45 (DNA replication initiation factor CDC45)
- CMR1 (Cmr1p)
- CRN1 (coronin)
- CSE4 (centromeric DNA-binding histone H3-like protein CSE4)
- CTF4 (chromatin-binding protein CTF4)
- DBF4 (protein serine/threonine kinase activating protein DBF4)
- DNA2 (bifunctional ATP-dependent DNA helicase/ssDNA endodeoxyribonuclease DNA2)
- DPB11 (protein kinase activating protein DPB11)
- DPB2 (DNA polymerase epsilon noncatalytic subunit)
- DPB4 (DNA polymerase epsilon noncatalytic subunit)
- DSN1 (MIND complex subunit DSN1)
- ECM10 (Hsp70 family ATPase ECM10)
- ECM21 (Ecm21p)
- ECM29 (Ecm29p)
- EHT1 (medium-chain fatty acid ethyl ester synthase/esterase)
- EST1 (Est1p)
- EST2 (telomerase reverse transcriptase)
- FAS1 (tetrafunctional fatty acid synthase subunit FAS1)
- FUN30 (DNA-dependent ATPase FUN30)
- GAP1 (amino acid permease GAP1)
- GCN1 (Gcn1p)
- GPM3 (phosphoglycerate mutase family protein GPM3)
- HAL5 (protein kinase HAL5)
- HHF1 (histone H4)
- HHF2 (histone H4)
- HHT1 (histone H3)
- HHT2 (histone H3)
- HIR2 (Hir2p)
- HMO1 (Hmo1p)
- HPC2 (Hpc2p)
- HSP12 (lipid-binding protein HSP12)
- HTA1 (histone H2A)
- HTA2 (histone H2A)
- HTB1 (histone H2B)
- HTB2 (histone H2B)
- HTZ1 (histone H2AZ)
- ICP55 (aminopeptidase)
- IES1 (Ies1p)
- IES3 (Ies3p)
- IML1 (GTPase-activating protein IML1)
- INO80 (chromatin-remodeling ATPase INO80)
- IOC3 (Ioc3p)
- ISW1 (chromatin-remodeling ATPase ISW1)
- ISW2 (DNA translocase)
- KAP123 (karyopherin KAP123)
- KAP95 (karyopherin beta)
- LCD1 (Lcd1p)
- LDB19 (Ldb19p)
- MAF1 (RNA polymerase III-inhibiting protein MAF1)
- MCM2 (MCM DNA helicase complex subunit MCM2)
- MCM3 (MCM DNA helicase complex subunit MCM3)
- MCM5 (MCM DNA helicase complex subunit MCM5)
- MDM34 (ERMES complex subunit MDM34)
- MEC1 (protein kinase MEC1)
- MED2 (Med2p)
- MGM101 (Mgm101p)
- MHP1 (Mhp1p)
- MIF2 (Mif2p)
- MMM1 (ERMES complex subunit MMM1)
- MOG1 (Ran GTPase-binding protein MOG1)
- MPH1 (3'-5' DNA helicase)
- MRE11 (MRX complex nuclease subunit)
- MSH2 (mismatch repair ATPase MSH2)
- MSH3 (mismatch repair protein MSH3)
- MSH6 (mismatch repair ATPase MSH6)
- MSN5 (karyopherin MSN5)
- NAB2 (mRNA-binding protein NAB2)
- NAF1 (RNA-binding snoRNP assembly protein)
- NHP6B (high-mobility group nucleosome-binding protein)
- OPI1 (transcriptional regulator OPI1)
- PAA1 (polyamine acetyltransferase)
- PDE2 (3',5'-cyclic-nucleotide phosphodiesterase PDE2)
- PGK1 (phosphoglycerate kinase)
- PKC1 (protein kinase C)
- POB3 (FACT complex subunit POB3)
- POL32 (DNA polymerase delta subunit POL32)
- PSF1 (DNA replication protein PSF1)
- PTC1 (type 2C protein phosphatase PTC1)
- RAD1 (ssDNA endodeoxyribonuclease RAD1)
- RAD18 (E3 ubiquitin-protein ligase RAD18)
- RAD24 (Rad24p)
- RAD27 (multifunctional nuclease RAD27)
- RAD51 (recombinase RAD51)
- RAD52 (recombinase RAD52)
- RAD54 (DNA-dependent ATPase RAD54)
- RAD59 (Rad59p)
- REB1 (DNA-binding protein REB1)
- RFA1 (replication factor A subunit protein RFA1)
- RFA2 (Rfa2p)
- RFA3 (Rfa3p)
- RIM1 (Rim1p)
- RNH1 (RNA-DNA hybrid ribonuclease)
- RPC82 (DNA-directed RNA polymerase III subunit C82)
- RPO21 (DNA-directed RNA polymerase II core subunit RPO21)
- RPT2 (proteasome regulatory particle base subunit RPT2)
- RSC8 (Rsc8p)
- RTC1 (Rtc1p)
- RTT102 (Rtt102p)
- RVB1 (RuvB family ATP-dependent DNA helicase pontin)
- SAC6 (fimbrin)
- SGS1 (ATP-dependent DNA helicase SGS1)
- SGV1 (cyclin-dependent serine/threonine protein kinase SGV1)
- SLD5 (DNA replication protein SLD5)
- SMC4 (condensin subunit SMC4)
- SMT3 (SUMO family protein SMT3)
- SPT16 (chromatin-remodeling protein SPT16)
- SRO9 (Sro9p)
- SRP102 (Signal recognition particle receptor subunit beta)
- SSB2 (Hsp70 family ATPase SSB2)
- STH1 (RSC chromatin remodeling complex ATPase subunit STH1)
- SUB1 (chromatin-binding transcription coactivator SUB1)
- SUM1 (Sum1p)
- TAF14 (TATA-binding protein-associated factor TAF14)
- TEL1 (DNA-binding protein kinase TEL1)
- TLC1 (ncRNA)
- TOM1 (E3 ubiquitin-protein ligase TOM1)
- TOP2 (DNA topoisomerase 2)
- TUF1 (translation elongation factor Tu)
- UBP1 (ubiquitin-specific protease UBP1)
- UBP3 (mRNA-binding ubiquitin-specific protease UBP3)
- ULP2 (SUMO protease ULP2)
- VMA21 (Vma21p)
- VPS1 (dynamin-like GTPase VPS1)
- VPS29 (retromer subunit VPS29)
- YBR137W (uncharacterized protein)
- YKU80 (ATP-dependent DNA helicase YKU80)
- YNR071C (aldose 1-epimerase superfamily protein)
- YTA7 (chromatin segregase YTA7)
- YUH1 (ubiquitin-specific protease YUH1)
